Organism: Homo sapiens
Source: Enrichr library GWAS Catalog 2025
Set type: genes mapped to variants associated with a trait
Resource: https://www.ebi.ac.uk/gwas

Genes (601):
AAGAB, ABCA1, ABCB9, ABHD15, ABHD5, ABT1, ACOT7, ACTR3, ACVR1, ACVR1C, ADAMTS10, ADAMTS8, ADAMTS9, ADAMTSL3, ADCY5, ADORA1, AFF3, AFG2A, AHNAK, AIF1, AKR1C1, AKR1C2, AKR1E2, ALG9, ALKBH5,
AMPD3, ANAPC10, ANKS1A, ANO1, ANO10, ANO3, ANXA5, AP3D1, APOC1, APOE, AQP1, ARHGAP27, ARHGEF15, ARID5B, ARMC12, ARMC2, ARMC8, ARMH4, ARPP21, ASH1L, ASRGL1, ASTN2, ASZ1, ATP13A2, ATP6V0A1,
ATP6V0A2, ATPAF2, AVL9, B3GNT4, BAD, BAG6, BAZ1B, BCKDHB, BCL2, BCL2L11, BCL7A, BCL7B, BHLHE41, BICC1, BICD2, BLK, BLTP3A, BMAL1, BMAL2, BSN, BTN2A1, BTNL2, C1QTNF3, C2, CABLES1,
CALCRL, CAND2, CARMIL1, CASTOR1, CATSPER4, CAVIN1, CAVIN4, CCDC12, CCDC62, CCDC71, CCDC88B, CCDC92, CCND1, CDIP1, CDKN2A, CEBPA, CEBPG, CENPP, CENPW, CFAP251, CFL1, CLDN23, CLEC16A, CLIP1, CLOCK,
CMIP, CMSS1, CNTLN, CNTN2, CNTNAP1, COBLL1, COL11A1, COL15A1, COL24A1, COL4A1, COL4A2, COL5A1, COL6A2, COMMD9, COPG1, CORO7, CORO7-PAM16, CPA1, CPEB4, CPED1, CRADD, CRHR1, CROCC, CST6, CTSB,
CYBRD1, CYP19A1, CYTL1, DAB2IP, DCST2, DDR1, DEFB135, DEFB136, DGKQ, DGLUCY, DHX16, DIABLO, DIXDC1, DLAT, DLG1, DNAH1, DNAH10, DNAJA3, DNM2, DNM3, DNMT1, DNMT3A, DOT1L, DRC3, DSTYK,
DTNB, DTX1, DYM, E2F2, E2F3, EBF2, ECHDC1, ECM2, EDEM2, EFCAB12, EFEMP1, EFR3B, EHBP1L1, EHMT2, EIF2B1, ELL, ELMO1, ELMO3, ELOVL4, EMILIN2, EML3, EPC1, ERC1, ERI1, ESR1,
EYA2, EYA4, EZH1, FAM13A, FAM167A, FANCL, FDFT1, FFAR4, FGF1, FGFR4, FIGN, FILIP1L, FKBP4, FKBP5, FLRT1, FNDC3B, FUBP1, GAK, GALR1, GANAB, GATA4, GDF5, GID4, GLS, GLT8D1,
GNG2, GORAB, GPR137, GPSM3, GRB14, GRB2, GRM4, GSE1, H1-10, H1-4, H2BC15, H2BC5, H3C11, HAUS8, HCAR1, HCAR3, HDAC7, HDGFL2, HERC1, HERC3, HEY2, HHIP, HINT3, HIP1R, HLA-A,
HLA-B, HLA-C, HLA-DMB, HLA-DOB, HLA-DQA1, HLA-DQA2, HLA-DQB1, HLA-DQB2, HLA-DRA, HLA-DRB1, HLA-G, HLX, HMGA1, HMGN4, HORMAD1, HOXA10, HOXA11, HOXA3, HOXA6, HOXA9, HOXC12, HOXC13, HOXC4, HOXC6, HOXC9,
HSCB, HSD17B4, HSPA1A, HSPA4, IGF1, IGF2BP2, IL31, ILRUN, INSR, IQCN, IRX1, ISY1-RAB43, ITGB8, ITIH3, ITIH4, ITPR2, JAZF1, JMJD7, JMJD7-PLA2G4B, KANSL1, KAT5, KCNJ15, KCNN3, KCNT2, KDM2A,
KDM5A, KIAA0408, KIAA0586, KLF13, KLF14, KNL1, KNTC1, L3MBTL3, LAMA4, LAMB1, LEPR, LHCGR, LITAF, LLGL1, LOXL1, LPA, LRRC43, LTA, LTO1, LY75, LY75-CD302, MACROD1, MAFB, MAP3K1, MAPK4,
MAPKBP1, MAPT, MARCHF1, MAST3, MATN3, MBD4, MEF2D, MEIS1, MFAP2, MFHAS1, MFSD2B, MICA, MICB, MITF, MKRN2, MKRN2OS, MLX, MLXIP, MLXIPL, MMP16, MMP24, MMP24OS, MNS1, MON2, MPHOSPH9,
MPV17L2, MRAS, MSR1, MSRA, MTA2, MTCL3, MTMR9, MTRFR, MUC22, MXD3, MYEOV, MYO15A, MYO3B, MYO9B, MYT1, NAT14, NCKIPSD, NCOA1, NCOA7, NCR3, NEIL2, NEK4, NELFE, NEU1, NFE2L3,
NFKBIL1, NID2, NISCH, NME9, NMU, NOTCH4, NPR3, NRIP3, NRP1, NSD1, NSG2, NSMCE2, NT5DC2, NUDT3, NUP205, OGFOD2, OPRL1, OPTC, OR5V1, PADI2, PALM2AKAP2, PAM, PAM16, PARPBP, PBRM1,
PBX1, PBX2, PC, PCGF3, PCSK5, PDE3B, PDE4C, PDE5A, PEMT, PEPD, PFKFB4, PHC1, PHGR1, PHTF2, PIGC, PINX1, PITPNC1, PITPNM2, PLA2G4B, PLA2R1, PLCG1, PLEKHJ1, PLXND1, PNPLA2, POLR2A,
POU5F1, PPARG, PPIP5K2, PPP1R3B, PPP2R5A, PRAG1, PRDM11, PRELID1, PRKAR2A, PRKCD, PRR5L, PRRC2A, PRRX1, PRSS55, PRUNE1, PSMA1, PSMD12, PSORS1C1, PSORS1C2, PTEN, PTH1R, PTPN12, QRICH2, RAB43, RAF1,
RAI1, RAMP2, RANGAP1, RAPGEF3, RAPSN, RASD1, RBL2, RBPJ, RFLNA, RFT1, RFX4, RGS17, RIC8B, RILPL1, RILPL2, RNF157, ROBO1, RP1L1, RPAP1, RPS10-NUDT3, RPS6KA5, RRAS2, RREB1, RSBN1L, RSPO3,
RTKN2, S1PR2, SACK1C, SBF2, SBNO1, SCARB1, SCGB1A1, SCGB1D4, SCUBE3, SEMA3C, SEMA3D, SENP7, SETBP1, SFMBT1, SFXN2, SH3PXD2B, SHBG, SHC1, SHLD1, SHMT1, SIK2, SIPA1, SKIC2, SLC17A2, SLC22A11,
SLC22A2, SLC22A3, SLC26A1, SLC28A1, SLC30A10, SLC35F5, SLC38A11, SLC38A9, SLC39A8, SLC3A2, SLC44A4, SLC5A8, SLC66A3, SLC9A5, SLCO6A1, SMAD3, SMARCC1, SMG6, SMIM20, SNAP47, SNX10, SNX32, SOX5, SOX7, SP7,
SPON1, SPPL2C, SPSB1, SPTBN5, SRD5A3, SREBF1, SRXN1, SSPN, STAB1, STAT5A, STAT5B, STC2, STIMATE, STIMATE-MUSTN1, STIP1, STON1-GTF2A1L, STX7, SYN2, TAOK1, TBX15, TBX18, TCEA2, TCF15, TCF7L2, TCTN2,
TENT5A, TET2, TEX9, TFAP4, TFPI, THADA, TKT, TLK2, TLR9, TMCC1, TMEM100, TMEM165, TMEM175, TMEM40, TNFAIP8, TNKS, TNRC6A, TNXB, TOM1L2, TOMM40, TOP1, TRH, TRIB1, TRIM13, TRIM26,
TRIM41, TRMT11, TSBP1, TSC22D2, TSEN2, TSHZ2, TSNAXIP1, TSPAN9, TTLL4, TUBB, TWIST2, UQCC1, UQCC5, UQCRC1, USP3, USP53, VARS1, VASN, VEGFA, VEGFB, VIL1, VPS37B, WARS2, WDR74, WDR82,
WNT2, WNT3, WNT4, WSCD2, WT1, XKR6, ZBTB12, ZBTB7B, ZC3H11B, ZC3H7B, ZCCHC8, ZFAT, ZFP36L1, ZFP36L2, ZHX3, ZMIZ1, ZNF318, ZNF420, ZNF423, ZNF436, ZNF521, ZNF568, ZNF585A, ZNF664, ZNRF3,
ZSCAN9

Gene list: WAIST-HIP INDEX
